Organism: Homo sapiens
Source: HGNC gene groups

Members (4):
NXPE1, NXPE2, NXPE3, NXPE4

Gene group: Neurexophilin and PC-esterase domain containing (NXPE)
Identifier: HGNC group 2316
Parent terms: subgroup of Neurexophilin domain containing (NXP)
